microRNA set: positive regulation of telomerase catalytic core complex assembly (GO:1904884)
Species: Mus musculus
Database: miEAA, GO Annotations indirect mature

microRNAs (11):
mmu-miR-3100-3p mmu-miR-342-3p mmu-miR-377-3p mmu-miR-466f-3p mmu-miR-466f-5p mmu-miR-466q mmu-miR-467f mmu-miR-542-3p mmu-miR-669c-3p mmu-miR-672-3p mmu-miR-704
